neurofilament cytoskeleton organization
Rattus norvegicus, Gene Ontology annotations

A process that is carried out at the cellular level which results in the assembly, arrangement of constituent parts, or disassembly of cytoskeletal structures comprising neurofilaments and their associated proteins.

Identifier: GO:0060052
Synonyms: neurofilament cytoskeleton organisation
Parent terms: is a intermediate filament cytoskeleton organization
Aspect: biological process
Evidence codes: IEA electronic annotation; ISO sequence orthology; ISS sequence or structural similarity

Genes annotated directly (3):
- Atf2 (activating transcription factor 2): involved in, ISO
- Atp8a2 (ATPase phospholipid transporting 8A2): involved in, IEA; ISO
- Sod1 (superoxide dismutase 1): acts upstream of or within, ISO | involved in, ISS

Genes annotated directly: acts upstream of or within, ISO (8):
- Ina (internexin neuronal intermediate filament protein, alpha)
- Vps54 (VPS54 subunit of GARP complex)
- Nefh (neurofilament heavy chain)
- Ndel1 (nudE neurodevelopment protein 1-like 1)
- Nefl (neurofilament light chain)
- Arhgef28 (Rho guanine nucleotide exchange factor 28)
- Nefm (neurofilament medium chain)
- Cln8 (CLN8, transmembrane ER and ERGIC protein)
